Organism: Aspergillus nidulans FGSC A4
Source: Gene Ontology annotations
Aspect: molecular function
Evidence codes: IBA biological aspect of ancestor; IEA electronic annotation

Genes annotated directly: enables, IEA (16):
- ANIA_00777 (uncharacterized protein)
- ANIA_00881 (putative CUE domain protein)
- ANIA_01167 (uncharacterized protein)
- ANIA_01462 (cytoskeletal protein-binding protein SLA1)
- ANIA_01768 (uncharacterized protein)
- ANIA_01943 (Smr domain protein)
- ANIA_02871 (protein mcnC)
- ANIA_03003
- ANIA_03678 (guanine nucleotide exchange factor VPS9)
- ANIA_05778 (WD40 repeat domain-containing protein)
- ANIA_05900 (uncharacterized protein)
- ANIA_05972 (coatomer subunit beta')
- ANIA_07037 (ESCRT-II subunit protein VPS36)
- hse1
- hulA
- sconB

Genes annotated directly: enables, IBA (9):
- ANIA_02439 (protein sldB)
- sonA (protein sonA)
- ANIA_10129 (ESCRT-I subunit protein VPS28)
- ANIA_10017 (WD repeat protein)
- ANIA_04784
- ubx1
- ANIA_02521 (ubiquitin-binding ESCRT-I subunit protein STP22)
- ANIA_05675 (DNA-protein crosslink repair co-factor UBX5)
- ANIA_00770 (clathrin-mediated endocytosis regulator UBX3)

Genes annotated directly: enables, IBA; IEA (5):
ANIA_02304, vps27, ANIA_04593, ANIA_01362, ANIA_05710

GO term: ubiquitin binding
Binding to ubiquitin, a protein that when covalently bound to other cellular proteins marks them for proteolytic degradation.
Identifier: GO:0043130
Parent terms: is a ubiquitin-like protein binding
